Organism: Arabidopsis thaliana
Source: AGRIS AtRegNet

Confirmed direct targets, PMID 25533953 (2):
CYP98A3, PHB

Transcription factor: AT3G11280
